# CMP catabolic process (GO:0006248)

Organism: Mus musculus
Source: miEAA, GO Annotations indirect mature

microRNAs (1):
mmu-miR-124-3p
